ClinVar Gene-Phenotype Associations
Organism: Homo sapiens
Source: Harmonizome
SNP-phenotype associations curated by ClinVar users from various sources

## Pontocerebellar hypoplasia, type 1b
NT MGI. (Human Disease Ontology, DOID_0060266)
Genes: EXOSC3

## Kallmann syndrome 5
Genes: CHD7

## Deafness, autosomal dominant 12
Genes: TECTA

## Burkitt lymphoma
A mature B-cell neoplasm of B-cells found in the germinal center. (Human Disease Ontology, DOID_8584)
Genes: MYC

## Combined oxidative phosphorylation deficiency 12
Genes: EARS2

## Hypercholesterolemia, autosomal recessive
Genes: LDLRAP1

## Early infantile epileptic encephalopathy 9
Genes: PCDH19

## Bernard-Soulier syndrome, type A2, autosomal dominant
Genes: GP1BA

## Osteopenic nonfracture syndrome
Genes: COL1A1

## Xeroderma pigmentosum, variant type
Genes: POLH

## MITOCHONDRIAL COMPLEX V (ATP SYNTHASE) DEFICIENCY, NUCLEAR TYPE 4
A mitochondrial metabolism disease that has material basis in mutation in the ATP5A1 gene on chromosome 18q. (Human Disease Ontology, DOID_0060333)
Genes: ATP5F1A

## Aplastic anemia
An anemia that is characterized by a deficiency of red blood cells, white blood cells and platelets produced by bone marrow. (Human Disease Ontology, DOID_12449)
Genes: PRF1, TERC, TERT, TINF2

## Marden Walker like syndrome
Van den Ende-Gupta syndrome is a very rare syndrome characterized by blepharophimosis, arachnodactyly, joint contractures, and characteristic dysmorphic features. (Orphanet Rare Disease Ontology, Orphanet_2460)
Genes: SCARF2

## Cone-rod dystrophy 16
Genes: CFAP418

## Limb-girdle muscular dystrophy, type 2F
Genes: SGCD

## Carpenter syndrome 2
Genes: MEGF8

## Cataract, congenital
A congenital cataract. (Human Phenotype Ontology, HP_0000519)
Genes: PITX3

## Osteogenesis imperfecta type 10
Genes: SERPINH1

## Cataract 19
Genes: LIM2

## Leukocyte adhesion deficiency
OMIM mapping confirmed by DO. [SN]. (Human Disease Ontology, DOID_6612)
Genes: ITGB2

## Familial cancer of breast
Genes: BRCA1, BRCA2, PALB2, RAD51

## Renal hamartomas nephroblastomatosis and fetal gigantism
Genes: DIS3L2

## Multiple exostoses type 2
Genes: EXT2

## Ehlers-Danlos syndrome, type 3
Ehlers-Danlos syndrome, hypermobility type (HT-EDS) is the most frequent form of EDS (see this term), a group of hereditary connective tissue diseases, and is characterized by joint hyperlaxity, mild skin hyperextensibility, tissue fragility and extra-musculoskeletal manifestations. (Orphanet Rare Disease Ontology, Orphanet_285)
Genes: COL3A1, TNXB

## Prostate cancer, hereditary, 1
Genes: RNASEL

## Multiple endocrine neoplasia, type 2b
An autosomal dominant disease characterized by medullary thyroid carcinoma, pheochromocytoma, multiple mucosal neuromas and intestinal ganglioneuromas, and often a marfanoid habitus and other skeletal abnormalities. (Human Disease Ontology, DOID_10016)
Genes: RET

## Factor xiii, b subunit, deficiency of
Genes: F13B

## Pyruvate dehydrogenase lipoic acid synthetase deficiency
Genes: LIAS

## Spermatogenic failure 8
Genes: NR5A1

## Glutaric acidemia IIA
Genes: ETFA

